circumferential growth involved in left ventricle morphogenesis (GO:0003243)
Mus musculus, miEAA, GO Annotations indirect mature

microRNAs (2):
- mmu-miR-124-3p
- mmu-miR-375-3p
